Disease: adult hypophosphatasia
Species: Saccharomyces cerevisiae S288C
Database: Alliance of Genome Resources disease annotations
Description: A hypophosphatasia that has material basis in a heterozygous or compound heterozygous mutation of the ALPL gene on chromosome 1p36.12.
Identifier: DOID:0110913
Synonyms: mild hypophosphatasia
Parent terms: is a hypophosphatasia
Evidence codes: IEA electronic annotation

Associated genes (1):
- PHO8 (alkaline phosphatase PHO8): implicated via orthology, IEA based on ALPL (Hsa), Alpl (Mmu)
